Organism: Homo sapiens
Source: Harmonizome dataset GWASdb SNP-Phenotype Associations
Set type: phenotype
Association: gene-phenotype associations by manual GWAS curation
Measurement: genetic association by data aggregation from genome-wide association and other genetic association studies

Genes (365):
HLA-DRA, IL23R, STAT4, TSBP1, LPP, ATG16L1, NOTCH4, TNXB, BLTP1, OTUD3, ATXN2, ITGAM, HLA-DPA1, ERBB3, BAG6, TAP2, MCCD1, CARINH, HLA-F-AS1, EHMT2, CLEC16A, HLA-DMB, C2, NAA25, CD58,
NKX2-3, ETS1, CTSH, HLA-DQA2, HLA-DQB2, HLA-DRB4, IL13, EVI5, TAGAP, ZGPAT, CFB, TRAF1, TNFRSF1A, TNFSF14, AHI1, TNPO3, LACC1, BTNL2, PUS10, TNIP1, HLA-DQA1, TNFAIP3, GSDMB, CEP43, MST1,
MMEL1, BACH2, GLIS3, ANKRD55, CD86, SIRPG, IL2RA, HLA-DMA, CCR6, CD69, IFIH1, PRKD2, CYP24A1, METTL1, CDSN, PSORS1C1, POU5F1, CTLA4, CBLB, STAT3, SP140, PTPN2, TNFSF15, TCF19, SLC30A7,
KIF1B, BANK1, RNF5, BRD2, NCOA5, SPRED2, PPT2, CDKAL1, ZMIZ1, STAT2, LOC100506459, ITLN1, JAZF1, INAVA, ATXN2L, AGAP2, HORMAD2, SBNO2, DHX16, ICOSLG, AGER, TIMMDC1, MALT1, CD247, CD6,
IGF2, PHRF1, DKKL1, MAPK1, ZNF767P, SKAP2, ICOS, RNASEL, HLA-DPB1, PXK, PLEK, PVT1, ARHGAP31, CD40, CLECL1, CD226, SPATA2, MPV17L2, MERTK, C6orf15, ADAD1, SLC15A2, UBASH3A, BATF, CIMAP1B,
IL7R, CTNNA3, MLANA, ZFP90, LOC100506047, SLC44A4, IL17REL, MACIR, FAM107A, HLA-F, RPS6KB1, KCNMA1, ZBTB46, MANBA, SOX5, PRRC2A, HSPA1L, WHR1, MGAT5, EPS15L1, SKIC2, HCG22, HACE1, PRKRA, SPEF2,
LOC100294145, NELFE, SAE1, AK5, SUMF1, MSH5, MPHOSPH9, MYNN, SNHG28, TMEM39A, CLSTN2, SYK, GRB10, ARHGEF10, GPC5, PVR, ZNF433, KIF21B, VAV2, TRIM31, KANK1, MUCL3, LINC01551, ASAP1, PDZRN4,
CSMD1, LEKR1, NDFIP1, DNAJB11, RAPGEF5, RPL5, RREB1, RELN, FCRL3, NRXN1, MOG, C1GALT1, ALPK2, TRIM2, EGFL6, CHST12, PLCL2, NLRP11, CARMIL1, SLC24A3, TIAM1, TOGARAM2, TLL1, PCSK5, YWHAG,
MET, AXDND1, OPCML, TG, KPNB1, IL12A, LOC100506023, NCKAP5, GPR75-ASB3, SAMD12, VTI1A, POPDC3, POU2F3, FHIT, DDX39B, IMMP2L, HSDL1, ETV6, CDH18, PCDH7, DYSF, DIPK1A, ELMO1, ERBB4, PHACTR2,
HS6ST3, TRIM10, HDAC9, SDCBP2, NXN, TBC1D4, CLDN14, RNF213, PARD3B, TNKS, SMAD3, EFNA5, APBB1IP, MCTP2, CNDP2, GRM7, DGKQ, DPPA2, PKIA, HEMK1, RBMS3, CCHCR1, MAML3, GATC, CYFIP1,
NKAIN2, ALDH1A2, EVA1A, HSD17B2, CD300A, ZNF423, NSD1, CASK, COL27A1, SLIT3, NPHS2, DENND1A, ERG, TGFBR3, LRRC4C, PSORS1C2, ANKRD26P3, GRIK1, NRG1, GALNT17, CTNND2, STX8, E2F5, MAGEB10, TNP2,
RBFOX1, TRAPPC9, ST6GALNAC3, LOC388210, CACNA2D1, CPVL, MUC22, PTCHD1-AS, CPE, KSR2, ARHGEF12, CADM2, MUC21, SYN3, ZBTB20, CRACD, CPNE4, AACS, RIN2, BABAM2, ARHGEF3, TRIM26, ASB3, APOM, DNAAF4,
A2ML1, PLXNA2, CNTN6, ROBO2, OSBP2, NCF4, IL6, EPHA6, SFSWAP, LOC158435, RPS6KA1, ARHGAP17, PPP3CA, ZFP69, IL7, RAB3B, HNRNPLL, RRP1B, ALK, ARMC9, GFI1, AGBL1, KDM4C, TSPAN16, IRAK2,
GRIK4, GIMAP1-GIMAP5, DSCAML1, NOL10, TENM4, CENPM, AGPAT1, CHODL, RSPO2, NPAS3, C1QB, SUSD3, DOCK2, SORBS2, CADPS2, FBXO32, USP8, HPGDS, DNM3, LRRK1, UNC5B, PTGER3, CTNNA2, ICAM3, PDZD2,
CDH11, TTYH2, IL12RB2, HAPLN1, COL25A1, PAK5, TAFA1, MXD1, HDGFL3, DIAPH1, CYB5B, LOC440600, KLRB1, DSCAM, STK39

Set: abnormal diaphysis morphology
An abnormality of the structure or form of the diaphysis, i.e., of the main or mid-section (shaft) of a long bone. (Human Phenotype Ontology, HP_0000940)
Link: http://jjwanglab.org/gwasdb/gwasdb2/gwasdb2/go_trait/HP:0000940
